# Cytoplasmic Vesicle Membrane (GO:0030659)

Organism: Homo sapiens
Source: Enrichr library GO Cellular Component 2026
Set type: genes annotated to a Gene Ontology cellular component
Resource: http://www.geneontology.org/

Genes (456):
ABCA13, ABCA2, ABCA3, ABCA4, ABCG4, ABHD17A, ABHD17B, ABHD17C, ACAP1, ACAP2, ACAP3, ACE2, ADGRE3, ADGRE5, ADRB2, ALDH3B1, ANKFY1, ANPEP, ANTXR1, ANTXR2, AP1B1, AP1G1, AP1M1, AP1M2, AP1S1,
AP1S2, AP1S3, AP2A1, AP2A2, AP2B1, AP2M1, AP2S1, AP3D1, APH1A, APH1B, APOB, APPBP2, APPL1, APPL2, AQP2, AQP5, AQP6, ARHGAP1, ARHGAP10, ARHGAP26, ARRB1, ARRB2, ATAD3B, ATP6AP1, ATP6AP2,
ATP6V0A1, ATP6V0A2, ATP6V0A4, ATP6V0B, ATP6V0C, ATP6V0D1, ATP6V0D2, ATP6V0E1, ATP6V0E2, ATP6V1A, ATP6V1D, ATP6V1F, ATP6V1H, AXL, B4GALT1, BACE1, C2CD5, C5AR1, CA4, CACNG2, CACNG3, CACNG4, CACNG8, CAMK2A, CAMK2B,
CAMK2D, CAMK2G, CAV1, CCDC22, CCDC93, CD14, CD163, CD177, CD209, CD36, CD44, CD55, CD58, CD63, CD74, CD9, CD93, CFTR, CHMP1B, CHMP6, CLCN3, CLCN4, CLCN5, CLCN6, CLDN1,
CLEC4C, CNGA2, CNGA4, CNGB1, COLEC12, COMMD1, COMMD10, COMMD2, COMMD3, COMMD4, COMMD5, COMMD6, COMMD7, COMMD8, COMMD9, COPB1, CORO1C, CR1, CSF3R, CSPG5, CTSD, CXCR1, CXCR2, DBH, DCSTAMP,
DCTN1, DENND10, DIAPH1, DLG4, DNAJC13, DNM2, DOK3, DYNC1LI1, DYSF, ECE1, ECE2, EEF1AKMT4-ECE2, EGFR, EHD1, EHD2, EHD3, ENTPD7, EQTN, ERBB2, EXOC3, FABP5, FAM170B, FCGR2A, FCGR3B, FER1L5,
FFAR4, FIG4, FLT3, FMN2, FPR1, FRMPD3, GGA1, GGA2, GGA3, GJA1, GOPC, GPER1, GPHRA, GPR161, GRIA1, GRIA2, GRIA3, GRIA4, HAVCR1, HBEGF, HLA-B, HLA-C, HLA-DPA1, HLA-DPB1, HLA-DQA1,
HLA-DQA2, HLA-DQB1, HLA-DQB2, HLA-DRA, HLA-DRB1, HLA-DRB3, HLA-DRB4, HLA-DRB5, HTT, HVCN1, ICA1, ICA1L, IGF2R, INSR, IQGAP1, IQGAP2, IRAK1, IRAK2, IRAK4, IRF7, ITGAX, ITGB1, ITM2B, ITPR1, ITPR2,
ITPR3, IYD, IZUMO3, KIF13A, LAMP1, LAMP5, LAMTOR2, LAMTOR3, LDLR, LGALS3, LILRB3, LRP1, LY96, LYN, MAP3K7, MARCO, MCOLN1, MDM2, MERTK, MFSD8, MICAL1, MME, MOXD1, MRC1, MREG,
MSR1, MTMR4, MVB12A, MVB12B, MYD88, MYO1B, MYO5B, NCF4, NCKAP1L, NCSTN, NOS3, NOSTRIN, NOTCH1, NSG2, NTRK1, OCA2, ORMDL3, P2RX1, PAM, PECAM1, PI4K2A, PI4KA, PICK1, PIKFYVE, PIP5K1C,
PKD1, PLEKHF1, PLEKHM2, PMEPA1, PSENEN, PTAFR, PTCH1, PTPRC, PTPRN2, RAB10, RAB11A, RAB11FIP2, RAB11FIP3, RAB15, RAB18, RAB1A, RAB23, RAB24, RAB26, RAB31, RAB35, RAB3A, RAB4A, RAB4B, RAB5A,
RAB5B, RAB6A, RAB7A, RAB8A, RAB8B, RAB9B, RAC1, RALA, RAP1A, RBSN, REP15, RET, RFFL, RHO, RHOA, RHOB, RHOBTB1, RHOBTB2, RHOD, RHOF, RHOG, RHOQ, RHOU, RILP, RIPK1,
RNASEK, RNF144A, RPS27A, SCARB1, SCARB2, SCARF1, SCG3, SELL, SERPINB10, SERPINB6, SGSM1, SH3BP5, SIGLEC5, SIGLEC9, SIRPB1, SLA2, SLC11A1, SLC11A2, SLC12A2, SLC15A3, SLC18A1, SLC18A2, SLC18B1, SLC26A9, SLC2A3,
SLC2A4, SLC30A1, SLC30A2, SLC30A3, SLC30A4, SLC30A5, SLC30A8, SLC39A13, SLC48A1, SLC66A2, SLC75A1, SMO, SNF8, SNX1, SNX16, SNX17, SNX2, SNX3, SNX5, SNX9, SORL1, SORT1, SPACA4, SPIRE1, SPIRE2,
SPPL2A, SPPL2B, SPPL2C, SPPL3, STAB1, STAB2, STEAP3, STEAP4, STING1, SVIP, TAB1, TAB2, TAB3, TBC1D5, TCIRG1, TEPSIN, TF, TFRC, TICAM1, TICAM2, TLR2, TLR3, TLR4, TLR7, TLR8,
TLR9, TMBIM1, TMED10, TMEM108, TMEM151A, TMEM151B, TMEM165, TMEM175, TMEM179B, TMEM184A, TMEM190, TMEM67, TOM1, TPCN1, TPCN2, TRAF3, TRAF6, TRARG1, TRIM72, TRPM2, TSG101, TYRO3, TYROBP, TYRP1, UBA1,
UBA52, UBAP1, UBB, UBC, VAC14, VAMP2, VAMP5, VAMP7, VAMP8, VOPP1, VPS11, VPS13A, VPS13C, VPS13D, VPS16, VPS18, VPS25, VPS26A, VPS26B, VPS26C, VPS28, VPS29, VPS33A, VPS33B, VPS35,
VPS35L, VPS37A, VPS37B, VPS37C, VPS37D, VPS39, VPS41, VPS45, VPS4A, VPS4B, WASL, WDR44, WDR81, WDR83, WDR91, WIPI1, WLS, WNT1, WNT3, WNT3A, WNT4, WNT5A, WNT5B, WNT6, WNT7A,
WNT7B, ZDHHC11, ZDHHC13, ZDHHC17, ZDHHC20, ZNRF2
